Organism: Mus musculus
Source: DoRothEA, low-confidence levels D and E
Confidence scale: A (highest, curated) to E (lowest, predicted from motifs or co-expression)

Confidence E, positive mode of regulation (262):
Gcnt2, Mad2l1bp, Parp4, Ildr1, Krt18, Mtif2, Marveld3, Spint2, Prrg2, P2rx4, Plpp6, Pask, A130010J15Rik, Golgb1, Lmo7, Apeh, Duox1, Adam28, Ankef1, Cnksr1, Tesmin, Irak4, Mkrn2os, Dop1b, Slc25a10,
Pdcd6, Elf5, Zdhhc24, Duoxa1, Zfp3, Nup50, Reep6, Tom1l1, Nhsl3, Aph1a, Hspb1, Hsbp1l1, Tbcc, Pgap3, Slc26a2, Erbb3, Mapk13, Gsto2, Cstf1, Scnn1a, Grid2ip, Usp3, Gramd1c, Cntd1, Cpt2,
Stk16, Masp2, Prr22, Slc9a7, Ift70a2, Magix, Fdxacb1, Sipa1l3, Map7d1, Ramac, Fbxo38, Syne4, Cyp2r1, Slc9a8, Fuca1, Ints14, Slc35e3, Phf7, Tfcp2l1, Abhd17c, Ciao2a, Pdcd4, Exosc9, Gpr160, Ddr1,
Tnk1, Copg1, Map10, Mccc1, Zdhhc12, Hmgxb3, Cyb561d2, Mkrn1, Ly75, Patj, Gypc, Afg3l2, Nudt22, Slc44a3, Eaf2, Lrrc31, Ltb4r2, Tmem87a, Gnmt, Slc16a5, Cdc42bpg, Cmtm4, Nedd4l, Faah, Lsr,
Cxadr, Amacr, Gramd2a, Shtn1, Ociad2, 2610528J11Rik, Oxsm, Arhgef38, Mppe1, Pea15a, Trim13, Ap1g1, Nudt12, Misp3, Plch1, Foxa1, Tst, Zfy2, Flt1, Pigm, Swsap1, Stard7, Ica1, Eif2ak1, Kcnq1,
Frat2, Mocs3, Rnf43, Actl10, Vav3, Mars2, Cpsf3, Rbbp4, Strbp, Nif3l1, Abcd3, Spryd4, Plagl2, Slc25a16, Bdh1, Prkab1, Zdhhc23, Krtcap3, Rmi1, Mccc2, Elapor1, Slc44a4, B3gnt4, Zbtb8os, D630039A03Rik,
Tigd2, Mix23, Prr15l, Slc25a35, Tmc4, Spcs1, Fbp1, Elf3, Casp3, Muc1, Tmem102, Fat2, Slc39a11, Hlcs, Galnt3, Rab17, Homer2, Dhdds, Ccl28, Pigw, Eprs1, Tprn, Nars1, Usp43, Fzd6,
Tmem45b, Ehhadh, Rab11fip4, Sack1f, Dars2, Pcbd2, Rassf7, Trim26, Zbtb42, Appl2, Zfp78, Dcaf11, Arhgap8, Smim22, Acvr1b, Cacfd1, Ccdc71, Fmo5, Gsr, Rassf6, Zfy1, Smpdl3b, Ap5m1, Hspa1b, Fastkd3,
Arrdc1, C330018D20Rik, Ift70a1, Nek8, Ncstn, Marveld2, Tmem37, Kcnab2, Cldn8, Trmo, Macroh2a1, C5ar2, Phlda3, St3gal3, Plekhh1, Casp8, Stxbp2, Sdr42e1, Sfxn2, Prkcz, Stap2, Cds1, Pex11b, Oxld1, Dnase1l1,
Kif13b, Asb13, Mthfd2l, Dsg2, Nup50l, Mcm4, Cstf2, Cndp2, Pfkfb2, Vwa2, Asb16, N4bp1, Atf4, Sgpp2, Crot, Creb3l4, Abhd11, Gtf3c2, Psd4, Slc37a4, Hspa1a, Entpd5, Shroom3, Eapp, Pigo,
Arfgef3, Ift70b, Bcl2l15, Alg11, AU040320, Abt1, Fancd2, Galnt7, Dmac2l, Elmo3, Timcc, Trmt2b

Transcription factor: Zfp956 (zinc finger protein 956)
